absent lamina terminalis
Mus musculus, Mouse Genome Informatics, Mammalian Phenotype annotations of single-gene genotypes

absence of the anterior-most (rostral) portion of the wall of the neural tube, formed by closure of the anterior neuropore; agenesis of the lamina terminalis results in anencephaly

Identifier: MP:0012541
Synonyms: absent lamina cinerea; absent lamina terminalis of cerebrum; absent terminal plate; absent velum terminale; agenesis of lamina terminalis
Parent terms: is a abnormal lamina terminalis morphology

Genes whose perturbation gives this phenotype (2):
- Cdon (cell adhesion associated, oncogene regulated): Cdon<tm1Rsk>/Cdon<tm1Rsk> PMID:16648472; Cdon<tm2Rsk>/Cdon<tm2Rsk> PMID:16648472
- Elp1 (elongator complex protein 1): Elp1<tm1Id>/Elp1<tm1Id> PMID:22046433; Elp1<tm1.1Id>/Elp1<tm1.1Id> PMID:22046433
